Organism: Homo sapiens
Source: Enrichr library Rare Diseases AutoRIF Gene Lists
Set type: genes associated with a disease
Resource: https://amp.pharm.mssm.edu/geneshot/

Genes (31):
MDM4, BMF, FANCM, BIRC6, PCNA, HP, PARP1, TERT, KIT, PARG, NHP2, WRAP53, CD34, DCLRE1B, SHQ1, TINF2, ACD, CD19, RTEL1, DKC1, TERF2, MUS81, PIP, TERF1, PARN,
TPP1, NOP10, CTC1, PAH, POT1, ZRANB3

Gene list: Hoyeraal Hreidarsson syndrome
